Pathway: Transcriptional activation of cell cycle inhibitor p21
Species: Rattus norvegicus
Database: Reactome, Enrichment Map gene sets
Identifier: 10186661
Note: members projected from human orthologs

Genes (2):
- Tp53 (tumor protein p53)
- Zfp385a (zinc finger protein 385A)
